Ananas macrodontes: curated Gene Ontology annotations
Source: UniProt-GOA
Evidence codes: IDA direct assay

cysteine-type endopeptidase activity (molecular function, GO:0004197)
- P83443 (Macrodontain-1): enables, IDA PMID:10686143

proteolysis (biological process, GO:0006508)
- P83443: involved in, IDA PMID:10686143
